# castration-resistant prostate carcinoma

Organism: Xenopus tropicalis
Source: Alliance of Genome Resources disease annotations
Evidence codes: IEA electronic annotation

A prostate carcinoma that is characterized by continued growth and spread despite the surgical removal of the testes or medical intervention to block androgen production.

Associated genes (13):
- akr1c2 (aldo-keto reductase family 1, member C2): marker via orthology, IEA based on AKR1C3 (Hsa)
- akr1c3 (aldo-keto reductase family 1, member C3): marker via orthology, IEA based on AKR1C3 (Hsa)
- akr1c4 (aldo-keto reductase family 1, member C4): marker via orthology, IEA based on AKR1C3 (Hsa)
- ccne2 (cyclin E2): implicated via orthology, IEA based on CCNE2 (Hsa)
- chd1 (chromodomain helicase DNA binding protein 1): implicated via orthology, IEA based on CHD1 (Hsa)
- LOC100494522 (aldo-keto reductase family 1 member C1 homolog): marker via orthology, IEA based on AKR1C3 (Hsa)
- LOC101733893 (prostaglandin-E(2) 9-reductase-like): marker via orthology, IEA based on AKR1C3 (Hsa)
- LOC116406435 (aldo-keto reductase family 1 member C15-like): marker via orthology, IEA based on AKR1C3 (Hsa)
- LOC116409681 (aldo-keto reductase family 1 member C15-like): marker via orthology, IEA based on AKR1C3 (Hsa)
- LOC734139 (novel aldo-keto reductase family 1 c (akr1c) protein): marker via orthology, IEA based on AKR1C3 (Hsa)
- nuf2 (NDC80 kinetochore complex component NUF2): implicated via orthology, IEA based on NUF2 (Hsa)
- stat5b (signal transducer and activator of transcription 5B): marker via orthology, IEA based on STAT5A (Hsa)
- XB5895996 (provisional ortholog of carbonyl reductase 1): marker via orthology, IEA based on AKR1C3 (Hsa)

Identifier: DOID:0080909
Synonyms: Androgen Independent Prostatic Cancer; androgen-independent prostatic cancers; Androgen-Independent Prostatic Neoplasm; Androgen Independent Prostatic Neoplasms; Androgen Insensitive Prostatic Cancer; Androgen-Insensitive Prostatic Cancers
Parent terms: is a prostate carcinoma
